signal recognition particle receptor complex
Drosophila melanogaster, Gene Ontology annotations

A transmembrane heterodimeric protein located in the membrane of the rough endoplasmic reticulum. Both subunits contain GTPase domains with which signal recognition particle interacts. In the presence of GTP and SRP receptor, SRP is released from the ribosome-nascent chain complex.

Identifier: GO:0005785
Synonyms: SR complex
Parent terms: is a membrane protein complex; is a endoplasmic reticulum protein-containing complex; part of rough endoplasmic reticulum membrane
Aspect: cellular component
Evidence codes: IBA biological aspect of ancestor; IEA electronic annotation; ISS sequence or structural similarity; NAS non-traceable author statement

Genes annotated directly (2):
- SrpRalpha (Signal recognition particle receptor alpha): part of, NAS PMID:15901661; IEA
- SrpRbeta (Signal recognition particle receptor beta): part of, NAS PMID:15901661; ISS; IBA
